Organism: Mus musculus
Source: MSigDB 2026.2.Mm, Mammalian Phenotype Ontology

Members (5):
- Lrp4 (low density lipoprotein receptor-related protein 4)
- Lef1 (lymphoid enhancer binding factor 1)
- Tbx3 (T-box 3)
- Fgfr2 (fibroblast growth factor receptor 2)
- Gli3 (GLI-Kruppel family member GLI3)

Gene set: MP_ABNORMAL_MAMMARY_GLAND_BUD_MORPHOLOGY
any structural anomaly of the morphologically distinct bulb of epithelial cells formed once each mammary placode expands and invaginates into the underlying mesenchyme; in mouse embryos at E12.5, each epithelial bud with its contiguous mesenchyme is elevated above the surrounding ectoderm as a knob or dome; at E13.5, the buds sink into the underlying dermal mesenchyme, and by E14.5 they can no longer be detected externally; in female mouse embryos, five pairs of anlagen or buds are formed along the mammary line between E12.5 and E14.5 by proliferation of basal epidermal cells; while further mammary development is temporarily arrested in females, androgen receptor activation in male embryos causes degeneration of the buds between E13.5 and E15.5; in female mice, further development is resumed at around E15.5 when each bud elongates to form a mammary cord (sprout), invading the underlying fat pad precursor
Exact source: MP:0013785
